Hedgehog Signaling in Mantle Cell Lymphoma
Homo sapiens, Enrichr library Elsevier Pathway Collection

Set type: genes taking part in a curated pathway
Resource: http://www.transgene.ru/disease-pathways/

Genes (11):
- CCND1 (cyclin D1)
- AKT1 (AKT serine/threonine kinase 1)
- GLI2 (GLI family zinc finger 2)
- SMO (smoothened, frizzled class receptor)
- GLI1 (GLI family zinc finger 1)
- SHH (sonic hedgehog signaling molecule)
- GSK3B (glycogen synthase kinase 3 beta)
- PIK3CA (phosphatidylinositol-4,5-bisphosphate 3-kinase catalytic subunit alpha)
- MCL1 (MCL1 apoptosis regulator, BCL2 family member)
- PDPK1 (3-phosphoinositide dependent protein kinase 1)
- BCL2 (BCL2 apoptosis regulator)
